# GOMF_PEPTIDASE_INHIBITOR_ACTIVITY

Organism: Homo sapiens
Source: MSigDB 2026.2.Hs, GO molecular function

peptidase inhibitor activity

Members (170):
A2M, A2ML1, AGT, AHSG, AMBP, ANOS1, ANXA2, APLP2, APP, ARRB1, BIN1, BIRC6, BIRC7, BIRC8, BST2, C3, C3P1, C4A, C4B, C5, CAPN2, CARD16, CAST, CD109, COL28A1,
COL4A3, COL6A3, COL7A1, CPAMD8, CRB2, CRIM1, CSN2, CST1, CST11, CST2, CST3, CST4, CST5, CST6, CST7, CST8, CST9L, CST9LP1, CSTA, CSTB, CSTL1, EPPIN, FETUB, FURIN, GAPDH,
GBP2, GBP5, GPC3, HMSD, HRG, ITIH1, ITIH2, ITIH3, ITIH4, ITIH5, ITIH6, KNG1, LCN1, LPA, LTF, LXN, MANSC4, MIMS1, NAIP, NGF, NLRP7, OPRPN, OVOS1P, PAPLN, PARK7,
PCSK1N, PCSK5, PI3, PRNP, PSMF1, PTTG1, PTTG2, PTTG3P, PZP, RARRES1, RECK, RENBP, SERPINA1, SERPINA10, SERPINA11, SERPINA12, SERPINA2, SERPINA3, SERPINA4, SERPINA5, SERPINA6, SERPINA7, SERPINA9, SERPINB1, SERPINB10,
SERPINB11, SERPINB12, SERPINB13, SERPINB2, SERPINB3, SERPINB4, SERPINB5, SERPINB6, SERPINB7, SERPINB8, SERPINB9, SERPINC1, SERPIND1, SERPINE1, SERPINE2, SERPINE3, SERPINF1, SERPINF2, SERPING1, SERPINH1, SERPINI1, SERPINI2, SIMC1, SLPI, SMR3A,
SMR3B, SNCA, SORL1, SPINK1, SPINK14, SPINK2, SPINK4, SPINK5, SPINK6, SPINK7, SPINK9, SPINT1, SPINT2, SPINT3, SPINT4, SPOCK1, SPOCK2, SPOCK3, SPP2, SSPOP, TFPI, TFPI2, THBS1, TIMP1, TIMP2,
TIMP3, TIMP4, UCHL5, UMODL1, USP14, WFDC1, WFDC10A, WFDC10B, WFDC11, WFDC12, WFDC13, WFDC2, WFDC3, WFDC5, WFDC6, WFDC8, WFDC9, WFIKKN1, WFIKKN2, XIAP

Exact source: GO:0030414
